# tertiary granule membrane

Organism: Homo sapiens
Source: Harmonizome dataset GO Cellular Component Annotations 2023
Set type: cellular component
Association: gene-cellular component associations from curated gene annotations
Measurement: association by literature curation

The lipid bilayer surrounding a tertiary granule. (Gene Ontology, GO_0070821)

Genes (73):
- ADAM10 (ADAM metallopeptidase domain 10)
- ADAM8 (ADAM metallopeptidase domain 8)
- ANO6 (anoctamin 6)
- ATP11A (ATPase phospholipid transporting 11A)
- ATP6AP2 (ATPase H+ transporting accessory protein 2)
- ATP6V0C (ATPase H+ transporting V0 subunit c)
- ATP8B4 (ATPase phospholipid transporting 8B4 (putative))
- CD177 (CD177 molecule)
- CD300A (CD300a molecule)
- CD33 (CD33 molecule)
- CD47 (CD47 molecule)
- CD53 (CD53 molecule)
- CD59 (CD59 molecule (CD59 blood group))
- CD93 (CD93 molecule)
- CEACAM1 (CEA cell adhesion molecule 1)
- CEACAM8 (CEA cell adhesion molecule 8)
- CHRNB4 (cholinergic receptor nicotinic beta 4 subunit)
- CLEC12A (C-type lectin domain family 12 member A)
- CLEC4C (C-type lectin domain family 4 member C)
- CLEC4D (C-type lectin domain family 4 member D)
- CLEC5A (C-type lectin domain containing 5A)
- CLU (clusterin)
- COPB1 (coat protein complex I subunit beta 1)
- CYBA (cytochrome b-245 alpha chain)
- CYBB (cytochrome b-245 beta chain)
- CYSTM1 (cysteine rich transmembrane module containing 1)
- DYNLL1 (dynein light chain LC8-type 1)
- FCAR (Fc alpha receptor)
- FCER1G (Fc epsilon receptor Ig)
- FPR2 (formyl peptide receptor 2)
- FRMPD3 (FERM and PDZ domain containing 3)
- GAA (alpha glucosidase)
- GPR84 (G protein-coupled receptor 84)
- HGSNAT (heparan-alpha-glucosaminide N-acetyltransferase)
- ITGAM (integrin subunit alpha M)
- ITGAX (integrin subunit alpha X)
- ITGB2 (integrin subunit beta 2)
- KCNAB2 (potassium voltage-gated channel subfamily A regulatory beta subunit 2)
- LAIR1 (leukocyte associated immunoglobulin like receptor 1)
- LAMTOR2 (late endosomal/lysosomal adaptor, MAPK and MTOR activator 2)
- LAMTOR3 (late endosomal/lysosomal adaptor, MAPK and MTOR activator 3)
- LILRA3 (leukocyte immunoglobulin like receptor A3)
- LILRB2 (leukocyte immunoglobulin like receptor B2)
- MCEMP1 (mast cell expressed membrane protein 1)
- MGAM (maltase-glucoamylase)
- NBEAL2 (neurobeachin like 2)
- NRAS (NRAS proto-oncogene, GTPase)
- OLR1 (oxidized low density lipoprotein receptor 1)
- PLAU (plasminogen activator, urokinase)
- PLD1 (phospholipase D1)
- PTAFR (platelet activating factor receptor)
- PTPRB (protein tyrosine phosphatase receptor type B)
- RAB14 (RAB14, member RAS oncogene family)
- RAP2B (RAP2B, member of RAS oncogene family)
- RAP2C (RAP2C, member of RAS oncogene family)
- SERPINB6 (serpin family B member 6)
- SIGLEC14 (sialic acid binding Ig like lectin 14)
- SIGLEC5 (sialic acid binding Ig like lectin 5)
- SIRPA (signal regulatory protein alpha)
- SLC11A1 (solute carrier family 11 member 1)
- SLC2A3 (solute carrier family 2 member 3)
- SNAP23 (synaptosome associated protein 23)
- SNAP25 (synaptosome associated protein 25)
- STBD1 (starch binding domain 1)
- STOM (stomatin)
- SVIP (small VCP interacting protein)
- TARM1 (T cell-interacting, activating receptor on myeloid cells 1)
- TMC6 (transmembrane channel like 6)
- TMEM63A (transmembrane protein 63A)
- TSPAN14 (tetraspanin 14)
- UBR4 (ubiquitin protein ligase E3 component n-recognin 4)
- VAMP1 (vesicle associated membrane protein 1)
- VAMP8 (vesicle associated membrane protein 8)

Link: http://amigo.geneontology.org/amigo/term/GO:0070821
